KLF17 (KLF transcription factor 17)
Homo sapiens, ChEA3 tissue library, innate immunity

Content: genes co-expressed with the factor in samples of this tissue

Co-expressed genes (300):
GPR26, RP1-308E4.1, CCDC196, TEX13C, RP11-823P9.3, SCB-64M4.1, SAMD15, NIFKP4, RP11-100G15.12, OPN1SW, LYPD8, AC130709.1, CYP4A22, AK4P2, PCDHGB8P, CSTL1, SSX2, RP11-257K9.8, KATNBL1P3, RP11-373N22.4, RP11-301G19.2, RP4-809F18.1, RP11-277I20.2, AC011431.1, RP11-325L12.5,
BNIP3P8, AC013399.3, RP11-288C17.1, ALB, RP11-144C15.1, OR7A19P, PRSS29P, FCF1P1, RP11-343C2.7, RP11-117N2.2, RP11-91P24.3, ZNF560, HNRNPCP7, PTTG1P1, FNDC9, CHST4, HMGN1P35, SRSF9P1, RAD17P2, RP3-465N24.5, RP11-277I20.3, OR7E59P, PHB1P3, EEF1DP4, NPM1P11,
RP4-631H13.6, DDX18P1, BMP3, AC016549.1, RP11-74C1.2, RP11-208P4.1, AFP, ETF1P2, OLFML1, PCDHGA3, RAB40A, STMN1P1, MLIP, RPL12P44, ABCA11P, SMYD4, SEMA4F, SERBP1P3, SSX2B, NOXRED1, UPK1B, AC233755.1, GSTM2, ZNF239, RP11-760D2.13,
RP11-451F14.1, PLEKHB1, ARMC10P1, RPS15AP1, RP11-29O13.1, HOGA1, ZNF660, MYLK4, AC079199.2, BRD3, PRLHR, APOC4, CHCHD3P3, FUT5, RPS4XP2, RP4-682C21.2, LRP2BP, FGD5P1, DNAI7, IQCF1, ALOX12P1, CSRP3, GCFC2, NLRP8, SNCB,
RNASE10, SIMC1, PRAP1, LCA5L, BCAS1, ACAP1, GOLGA6L1, ZNF233, CALM2P2, THAP6, FAM9B, LINC03042, ANKRD23, SHLD2P3, TSGA13, SUN3, AP005901.1, ATF7, CLUHP3, CBX3P2, CTB-50L17.14, PHB1P9, RP11-295H24.3, RP11-473P24.2, FAM78B,
RP11-383G6.4, RABIF, RPSAP74, KLK11, INKA1, AC068044.1, HSP90AB7P, ZNF672, MIOX, OR8S1, RP11-835E18.4, CTD-2299E8.1, ABCA10, GDF5-AS1, CTC1, CFHR1, TBX6, SLC22A10, SLC22A11, CIBAR2, ARL17B, ADAMTS5, ZC3H12B, ACTG1P20, TSPYL3,
VWA5B1, IRAG2, CD27, BCAN, DMKN, RP1-228H13.1, SEC22A, RP11-777J24.1, PCDHAC2, SPATA1, TBCC, IKZF3, LURAP1, RBM48, TACR2, IMMP1L, SLC2A11, SLC25A35, C1QTNF9, MDM4, POU2F3, TXNRD2, ADGRG5, ASB4, RP11-462B18.1,
SAXO6, KCNC2, MYL12BP1, NPAP1, CTD-2349B8.1, RP4-701O16.5, CNGB1, FAM153CP, RTN4IP1, GALR1, OR51E2, CA6, NPIPB8, TYW5, RPL30P11, BEST3, CYP27C1, AL353662.1, WTAPP1, CFAP107, ACP7, CYP3A43, RP11-820K3.2, CYP4B1, ZFP42,
RPL7AP26, CTD-2301A4.3, GLB1L3, ZNF99, RP11-701H24.9, VPS52, FKBP9P1, GRM6, CFAP97D1, MOBP, NVL, IL5RA, ZNF692, UGT2A1, CFAP221, NOSTRIN, CCDC83, FAM180A, SMPD4, AC002429.5, FCRL1, DDX25, PRDM5, CTB-167G5.6, RP11-77H9.1,
APOB, CASQ2, RP11-526D8.11, KRIT1, VSTM4, MTCO3P21, FBXO2, ACTG1P9, FUT6, DNAH2, EFHD1, CABP4, YWHAQP5, OR7D2, CACNG2, SEC14L6, RP11-134E15.2, LYRM9, LRRC10, ZG16, SLC5A5, NMUR1, CCDC62, CHRM5, CMKLR2,
ZBTB3, CA14, RP11-111F5.5, MAB21L4, FBXO17, AC002985.3, MYCBPAP, ZBED6, GALNT4, RFX5, RP11-128B16.5, TSSK2, AC010468.1, CTD-2554C21.2, RP11-551L14.4, NWD1, PATE4, PLA2R1, TBX1, SEPTIN7P7, TDRD12, SYCP1, PON1, ZNF699, LETM2,
ZNF19, MIDEAS, INMT, ZNF90P3, SLCO1A2, RP11-52B19.10, SLC52A1, TRMT10B, ZNF726, TMEM213, FAM30C, ZNF248, CCNB3P1, NOX4, DEPDC5, KIR3DX1, CCL28, TBR1, TRPM3, CFAP20DC, TM4SF20, PCDHGA8, WDR55, FLG2, KCNA7
